# PD233705

Organism: Homo sapiens
Source: Probes & Drugs

Targets (7):
- NPC1 (NPC intracellular cholesterol transporter 1): biochemical pActivity 5.6
- RAB9A (RAB9A, member RAS oncogene family): biochemical pActivity 6.2
- MAPT (microtubule associated protein tau): biochemical pActivity 4.6
- GAA (alpha glucosidase): biochemical pActivity 4.6
- ALDH1A1 (aldehyde dehydrogenase 1 family member A1): biochemical pActivity 4.4
- RORC (RAR related orphan receptor C): biochemical pActivity 4.68
- SMN1 (survival of motor neuron 1, telomeric): biochemical pActivity 4.9
